Cilomilast
Homo sapiens, DSigDB

Evidence: PubChem bioassay activity

Targets (1):
- ESR1 (estrogen receptor 1): Potency 29.8493 uM
